Organism: Mus musculus
Source: miEAA, miRTarBase mature

microRNAs (1):
mmu-miR-190a-5p

microRNA set: Rnpc3
